# DOP1 leucine zipper like protein family (DOP1)

Organism: Homo sapiens
Source: HGNC gene groups

The DOP1 family encode large proteins with leucine zipper like domains that are conserved from yeast to human. DOP1 proteins act in multiple cellular processes that involve membrane trafficking. Dysregulation of DOP1 family proteins is linked to developmental defects during gastrulation, as well as to neurological conditions and diseases like Down syndrome and Peters anomaly. References: PMID:10931277, PMID:35388894.

Members (2):
- DOP1A (DOP1 leucine zipper like protein A)
- DOP1B (DOP1 leucine zipper like protein B)

Identifier: HGNC group 3719
